# Merkel Cell Carcinoma

Organism: Homo sapiens
Source: Harmonizome dataset DisGeNET Gene-Disease Associations
Set type: disease
Association: gene-disease associations curated from genetic association studies
Measurement: genetic association by data aggregation from genome-wide association and other genetic association studies

Genes (215):
ABCB5, ADAM10, AHR, AKT1, ALK, ALOX15, APC, ARHGAP24, ASCL1, ASXL1, ATN1, ATOH1, AXIN1, AXIN2, BAX, BCL2, BIRC5, BMI1, BPNT2, BRAF, BRD4, CASP3, CCDC54, CCHCR1, CCL17,
CCND1, CCR4, CD151, CD163, CD200, CD200R1, CD274, CD276, CD68, CD9, CD99, CDK2AP2, CDKN2A, CEP20, CHGA, CKAP4, CLIC1, CLIC4, CLTA, COL11A2, COMMD3-BMI1, CTLA4, CTNNB1, CXCR4, DDX53,
DNER, DUSP2, EGFR, ENO2, EP400, ERBB2, ERBB3, ETFA, EWSR1, EZH2, FBXW7, FCGR3A, FCGR3B, FGFR1, FHIT, FLI1, FLII, FOXP3, FZD4, GJA1, GLI1, GNLY, GPC3, GPR132, GPR151,
GPR4, GPR65, GPRC6A, GUCY2D, HLA-A, HLA-DRB1, HRAS, HSPA4, IDO1, IFNA2, IGF2BP3, IL4, IMP3, INSM1, JAG1, KIT, KITLG, KRAS, KRT20, KRT5, KRT8, LAMTOR2, LDHB, LGR6, LIAT1,
LMLN, LPAR3, MAP2K7, MCC, MCL1, MCM4, MCM6, MCM7, MDM2, MDM4, MGMT, MICA, MMP10, MMP12, MMP26, MMP28, MRGPRX1, MRGPRX3, MRGPRX4, MRTFA, MRTFB, MS4A1, MSMB, MST1, MST1R,
MUC1, MYC, MYCL, NCAM1, NDRG1, NEUROD1, NGF, NKX2-1, NOTCH1, NOTCH2, NOTCH3, NTRK1, OXER1, PAFAH1B1, PARP1, PAX5, PDCD1, PDGFA, PDGFRA, PEBP1, PECAM1, PIEZO2, PIK3CA, PIK3CB, PIK3CD,
PIK3CG, POSTN, POU3F2, POU4F3, PRDX2, PRUNE2, PTEN, PTGS2, PTPA, PTPRC, PTPRG, RASSF1, RB1, REST, RPE65, RPP14, S100A9, SARDH, SATB2, SDHB, SDHD, SDS, SELE, SELENBP1, SF3B1,
SF3B6, SGSM3, SH3GLB1, SHBG, SHH, SLC35B2, SLN, SMAD4, SMUG1, SNAI2, SORD, SOX2, SPA17, SPHK1, SPPL2A, SST, STAT3, STAT5B, SUB1, SYP, TDO2, TERT, TET2, TLR1, TLR2,
TLR4, TMEFF1, TMPRSS13, TNFRSF4, TP53, TP63, TP73, TTF1, TWIST1, TYR, UVRAG, VEGFA, VIM, YWHAE, ZBTB24

Link: https://www.disgenet.org/browser/0/1/0/C0007129
